pontocerebellar hypoplasia type 2A
Mus musculus, Alliance of Genome Resources disease annotations

A severe pontocerebellar hypoplasia that is characterized by progressive microcephaly, chorea, epilepsy and hyperreflexia, has material basis in autosomal recessive inheritance of mutation in the TSEN54 gene.

Identifier: DOID:0060267
Synonyms: PCH2A; pontocerebellar hypoplasia with progressive cerebral atrophy; Volendam neurodegenerative disease
Parent terms: is a autosomal recessive disease; is a pontocerebellar hypoplasia type 2
Evidence codes: IEA electronic annotation

Associated genes (1):
- Tsen54 (tRNA splicing endonuclease subunit 54): implicated via orthology, IEA based on TSEN54 (Hsa)
